# LPS27

Organism: Homo sapiens
Source: Enrichr library DepMap CRISPR GeneDependency CellLines 2023
Set type: genes whose CRISPR knockout reduces the fitness of a cancer cell line
Resource: https://depmap.org/

Genes (202):
ACTR5, ADAM11, AGAP2, AIF1L, ALG10B, ARF1, ARHGAP11A, ARHGAP9, ARHGEF25, ARID1A, ASNS, ATP13A1, ATP23, AUP1, AVIL, AVPR1A, B4GALNT1, BAP1, BCAP31, BEST3, BRAP, BRCA1, BRCA2, BRMS1, BTAF1,
C18ORF21, C19orf25, C1D, CAB39, CACNB3, CAPS2, CBLL1, CCNC, CD2BP2, CDC25A, CDC42EP2, CDS2, CMIP, CNN2, CNOT7, COIL, COX4I2, COXFA4L2, CPM, CTAGE9, CTDNEP1, CTDSP2, CUL2, CWC25, CYP27B1,
DDIT3, DDN, DNAJB6, DNAJC19, DPH1, DTX3, EEF1AKMT3, EEFSEC, EHMT2, EIF2AK4, EIF3L, EIF5AL1, EIF5B, ELK3, ENO1, EPOP, FAF2, FAM50A, FBXL4, FERMT2, FGFR1, FITM2, FOSL1, FOXF1, GATAD2A,
GCN1, GLI1, GLIPR1, GLIPR1L1, GLIPR1L2, GMNN, GOLGA6L6, GOLGA8M, GOLGA8N, GOLGA8R, GPI, H2AC25, H2BC3, HAP1, HAPLN4, HAPSTR1, HEXIM1, HMGA2, IGHMBP2, IGLON5, INHBE, INPP5K, ITGAV, JAZF1, JUN,
KIF18B, KIF5A, KLHL11, KRAS, KRTAP5-3, LCE1B, LENG1, LIN54, LRRC37A2, LSM12, LTA4H, MAP1LC3B, MAPRE1, MARCHF9, MBD6, MDM2, MED24, METTL1, METTL15, METTL25, MIX23, MT1G, NACA2, NCKAP1, NDUFA13,
NFKBIE, NIPBL, NR2C2AP, NUP35, NUP58, OR4C46, OR4D9, OR4K1, OR7G2, OS9, OST4, PARN, PC, PCNP, PDCL3, PIK3R4, PIP4K2C, PNISR, PRDX2, PRUNE1, PSTK, RAB18, RAET1L, RASGRP2, RASSF9,
RBIS, RBPJ, RELA, RFPL4B, RPL41, RPP25L, RXYLT1, SAP130, SCFD2, SDHAF2, SEPSECS, SHLD2, SHMT2, SHOC2, SLC25A38, SMARCC1, SNRNP48, STAC3, SURF4, THAP5, TIMM8A, TLCD1, TLN1, TMCO6, TOR2A,
TPRKB, TRHDE, TRIO, TSC22D2, TSPAN31, TSPYL5, UBA6, UBE2F, UBE2G2, UBR5, UFL1, ULBP1, USE1, USP44, UTP14A, VCL, VCPIP1, VTA1, VTI1B, ZEB2, ZNF236, ZNF273, ZNF322, ZNF91, ZNHIT1,
ZRANB2, ZW10
